Zfp652
Mus musculus, miEAA, miRTarBase mature

microRNAs (4):
- mmu-miR-155-5p
- mmu-miR-17-5p
- mmu-miR-297a-5p
- mmu-miR-324-3p
